Set: 15640797-TableS2
Species: Homo sapiens
Database: Harmonizome dataset GeneSigDB Published Gene Signatures
Study: PMID:15640797
Link: http://genesigdb.org/genesigdb/signaturedetail.jsp?signatureId=15640797-TableS2
Set type: PubMedID
Association: gene-PubMedID associations by PubMedID of publication reporting gene signature
Measurement: association by data aggregation

Genes (88):
- ABCA12 (ATP binding cassette subfamily A member 12)
- ADAM12 (ADAM metallopeptidase domain 12)
- ADIRF (adipogenesis regulatory factor)
- ALOX12B (arachidonate 12-lipoxygenase, 12R type)
- AZIN2 (antizyme inhibitor 2)
- CAPNS2 (calpain small subunit 2)
- CD40 (CD40 molecule)
- CEBPA (CCAAT enhancer binding protein alpha)
- CLIC3 (CLIC family member 3)
- COL5A1 (collagen type V alpha 1 chain)
- COL5A3 (collagen type V alpha 3 chain)
- COPG1 (coat protein complex I subunit gamma 1)
- CTDSP1 (CTD small phosphatase 1)
- DAPK3 (death associated protein kinase 3)
- DKK3 (dickkopf Wnt signaling pathway inhibitor 3)
- DMKN (dermokine)
- DNAH11 (dynein axonemal heavy chain 11)
- DSG3 (desmoglein 3)
- E2F5 (E2F transcription factor 5)
- ECM1 (extracellular matrix protein 1)
- EPPK1 (epiplakin 1)
- FAP (fibroblast activation protein alpha)
- FBXL19 (F-box and leucine rich repeat protein 19)
- FTH1 (ferritin heavy chain 1)
- GREM1 (gremlin 1, DAN family BMP antagonist)
- HOPX (HOP homeobox)
- HPCAL1 (hippocalcin like 1)
- IDI1 (isopentenyl-diphosphate delta isomerase 1)
- IER3 (immediate early response 3)
- IFFO2 (intermediate filament family orphan 2)
- IL22RA1 (interleukin 22 receptor subunit alpha 1)
- IVL (involucrin)
- JMJD7-PLA2G4B (JMJD7-PLA2G4B readthrough)
- KLK12 (kallikrein related peptidase 12)
- KRT23 (keratin 23)
- LLGL2 (LLGL scribble cell polarity complex component 2)
- LORICRIN (loricrin cornified envelope precursor protein)
- LYPD3 (LY6/PLAUR domain containing 3)
- MAL2 (mal, T cell differentiation protein 2)
- MALL (mal, T cell differentiation protein like)
- MAN1B1 (mannosidase alpha class 1B member 1)
- MDGA1 (MAM domain containing glycosylphosphatidylinositol anchor 1)
- MICAL2 (microtubule associated monooxygenase, calponin and LIM domain containing 2)
- MMD (monocyte to macrophage differentiation associated)
- NCOR2 (nuclear receptor corepressor 2)
- NDUFB4 (NADH:ubiquinone oxidoreductase subunit B4)
- NT5C3A (5'-nucleotidase, cytosolic IIIA)
- OSBP2 (oxysterol binding protein 2)
- P4HA1 (prolyl 4-hydroxylase subunit alpha 1)
- PALM2AKAP2 (PALM2 and AKAP2 fusion)
- PARP9 (poly(ADP-ribose) polymerase family member 9)
- PARVB (parvin beta)
- PDZK1IP1 (PDZK1 interacting protein 1)
- PGBD5 (piggyBac transposable element derived 5)
- PGLYRP2 (peptidoglycan recognition protein 2)
- PI3 (peptidase inhibitor 3)
- PLAU (plasminogen activator, urokinase)
- PLK2 (polo like kinase 2)
- POSTN (periostin)
- PPL (periplakin)
- PPT2 (palmitoyl-protein thioesterase 2)
- PSMD2 (proteasome 26S subunit ubiquitin receptor, non-ATPase 2)
- RAD17 (RAD17 checkpoint clamp loader component)
- REN (renin)
- RGS5 (regulator of G protein signaling 5)
- RPL37A (ribosomal protein L37a)
- S100A7 (S100 calcium binding protein A7)
- S100A9 (S100 calcium binding protein A9)
- SAMD9 (sterile alpha motif domain containing 9)
- SERPINE1 (serpin family E member 1)
- SLPI (secretory leukocyte peptidase inhibitor)
- SMC5 (structural maintenance of chromosomes 5)
- SPINK5 (serine peptidase inhibitor Kazal type 5)
- SPINK7 (serine peptidase inhibitor Kazal type 7)
- SPOCK1 (SPARC (osteonectin), cwcv and kazal like domains proteoglycan 1)
- SRP19 (signal recognition particle 19)
- SSH2 (slingshot protein phosphatase 2)
- SYCE1L (synaptonemal complex central element protein 1 like)
- TGM3 (transglutaminase 3)
- TMEM245 (transmembrane protein 245)
- TNFAIP3 (TNF alpha induced protein 3)
- TPM2 (tropomyosin 2)
- TRGC1 (T cell receptor gamma constant 1)
- UBA52 (ubiquitin A-52 residue ribosomal protein fusion product 1)
- UTP15 (UTP15 small subunit processome component)
- WBP1L (WW domain binding protein 1 like)
- ZDHHC18 (zDHHC palmitoyltransferase 18)
- ZNF385B (zinc finger protein 385B)
